Organism: Drosophila melanogaster
Source: Gene Ontology annotations
Aspect: cellular component
Evidence codes: IDA direct assay; IEA electronic annotation

Genes annotated directly (13):
- Prosbeta5: part of, IDA PMID:14652013; IEA
- Prosbeta4: part of, IDA PMID:14652013; IEA
- Prosalpha4: part of, IDA PMID:14652013; IEA
- Prosbeta2: part of, IDA PMID:14652013; IEA
- Prosalpha2: part of, IDA PMID:14652013; IDA PMID:19075009; IEA
- Prosbeta6: part of, IDA PMID:14652013; IEA
- Prosbeta7: part of, IDA PMID:14652013; IEA
- Prosalpha7: part of, IDA PMID:14652013; IEA
- Prosbeta1: part of, IDA PMID:14652013; IEA
- Prosbeta3: part of, IDA PMID:14652013; IEA
- Prosalpha1: part of, IDA PMID:14652013; IEA
- Prosalpha3: part of, IDA PMID:14652013; IEA
- Prosalpha5: part of, IDA PMID:14652013; IEA

Genes annotated directly: part of, IEA (13):
Prosalpha1R, Prosalpha4T2, Prosbeta5R1, Prosalpha6, yip3, Prosalpha6T, Prosalpha4T1, Prosbeta2R2, Prosbeta4R1, Prosbeta4R2, Prosbeta5R2, Prosbeta2R1, Prosalpha3T

GO term: proteasome core complex
A multisubunit barrel shaped endoprotease complex, which is the core of the proteasome complex.
Identifier: GO:0005839
Synonyms: macropain
Parent terms: is a intracellular protein-containing complex; is a catalytic complex; part of proteasome complex
Child terms with annotated genes: proteasome core complex, alpha-subunit complex (12); proteasome core complex, beta-subunit complex (13)
